# utilization of iron source: decreased (ferrirubin)

Organism: Saccharomyces cerevisiae S288C
Source: Saccharomyces Genome Database phenotype annotations

Genes whose perturbation gives this phenotype (1):
- ARN1 (siderophore transporter): null, classical genetics, similar results with ferrirhodin and ferrichrome A PMID:10802175

Parent terms: is a utilization of iron source: decreased
